microRNA set: NONHSAG005075
Species: Homo sapiens
Database: miEAA, NPInter precursor

microRNAs (1):
- hsa-mir-30c-1
